X-linked immunodeficiency with magnesium defect, Epstein-Barr virus infection, and neoplasia
Xenopus laevis, Alliance of Genome Resources disease annotations

A T cell deficiency that is characterized by CD4 lymphopenia, severe chronic viral infections, and defective T-lymphocyte activation in males and has material basis in X-linked inheritance of mutations in the gene encoding magnesium transporter-1 (MAGT1).

Identifier: DOID:0080319
Synonyms: XMEN
Parent terms: is a lymphoproliferative syndrome; is a X-linked recessive disease; is a disease of cellular proliferation; is a Epstein-Barr virus infectious disease; is a autoimmune disease; is a lymphopenia; is a combined T cell and B cell immunodeficiency
Evidence codes: IEA electronic annotation

Associated genes (2):
- magt1.L (magnesium transporter 1 L homeolog): implicated via orthology, IEA based on MAGT1 (Hsa)
- magt1.S (magnesium transporter 1 S homeolog): implicated via orthology, IEA based on MAGT1 (Hsa)
